Set: Plasma thromboplastin antecedent deficiency
Species: Homo sapiens
Database: Enrichr library Rare Diseases GeneRIF ARCHS4 Predictions
Set type: genes associated with a disease
Resource: https://www.ncbi.nlm.nih.gov/gene/about-generif

Genes (200):
HRG, SDS, GNMT, ENTPD5, PLG, C3, CFHR3, UGT2B7, MST1, F13B, CYP4F2, APOA2, FGB, GCKR, ITIH4, TMPRSS6, APCS, RBP4, ORM2, RP5-966M1.6, UGT1A9, FGG, CYP4A11, CRYAA, CFHR1,
SERPINA4, ASGR1, HPX, KNG1, UGT2B4, NR1I2, DPYS, AADAC, ABCG8, TAT, EHHADH, F11, TF, APOC4, CES1, APOC4-APOC2, FGL1, AMBP, C2, ABCB11, SLC2A2, BAAT, G6PC1, TM4SF5, AGXT,
CFB, SLC22A7, TDO2, PCK2, CYP2C18, POR, GJB1, ITIH2, PAH, SULT2A1, GLYATL1, CYP4A22, ABCB4, SEC16B, HAO2, AMDHD1, SERPINA7, HYAL1, PON1, MAT1A, APOM, ARG1, SERPINF2, C8A, HABP2,
SLC28A1, MST1P2, ADH4, A1BG, AFM, ACOX2, CYP2C8, FMO3, CYP2B6, CPB2, HPN, PLGLB2, APOH, DMGDH, CFH, GBP7, CYP2C9, SLCO1B1, CFHR4, APOC1, FTCD, F12, UGT1A4, C4BPA, SERPINA11,
UGT2B15, OTC, CYP8B1, ASGR2, SLC38A3, ITIH3, GLYAT, UROC1, PIPOX, ACSM2B, SERPINA5, F9, AOX1, ADH1B, CYP2A6, HPD, GLYCTK, ACOT12, MTND4P20, MLXIPL, SLC25A47, ABCC6, HNF4A, FETUB, RBP5,
HGD, HGFAC, A1CF, HPR, FMO5, C8B, CPN1, F2, VTN, LRG1, CFHR2, ABCG5, RP4-608O15.3, F5, PRODH2, BHMT2, PROC, CYP2D6, FCN2, SERPINA1, F7, ITIH1, ADH1A, RGN, SERPING1,
ALB, C5, AGXT2, CFI, ADH6, NR1H4, BHMT, EPHX1, ALDH4A1, LPA, C3P1, UGT2B10, UGT1A3, CP, MBL2, APOA5, AGT, AKR1C4, CYP2E1, HAO1, HSD17B6, ANG, SERPINA10, AHSG, HP,
ADH1C, SAA4, APOC3, SARDH, ACSM2A, FGA, APOC2, TFR2, PGLYRP2, SERPINC1, ANGPTL3, ACSM5, ORM1, SERPIND1, C6, SLC22A1, GYS2, C4B, C9, MASP2, CFHR5, C4A, APOF, INHBC, SLC10A1
